# Golgi calcium ion transport

Organism: Mus musculus
Source: Gene Ontology annotations
Aspect: biological process
Evidence codes: IBA biological aspect of ancestor; IEA electronic annotation; ISO sequence orthology; ISS sequence or structural similarity

The directed movement of calcium ions (Ca2+) into, out of or within the Golgi apparatus.

Genes annotated directly (2):
- Atp2c1 (ATPase, Ca++-sequestering): involved in, ISS; IEA; ISO
- Tmem165 (transmembrane protein 165): involved in, ISS; IBA; IEA; ISO

Identifier: GO:0032472
Synonyms: Golgi calcium transport
Parent terms: is a calcium ion transport
